Organism: Homo sapiens
Source: Alliance of Genome Resources disease annotations
Evidence codes: IAGP association of genotype and phenotype; IEA electronic annotation

Associated genes (1):
- MECR (mitochondrial trans-2-enoyl-CoA reductase): implicated, IAGP | implicated via orthology, IEA based on Mecr (Dme)

Disease: childhood-onset dystonia with optic atrophy and basal ganglia abnormalities
A dystonia that is characterized by characterized by onset of involuntary movements in the first decade of life and that has material basis in homozygous or compound heterozygous mutation in the MECR gene on chromosome 1p35. Optic atrophy develops around the same time or slightly later.
Identifier: DOID:0081419
Synonyms: DYSTONIA 29, CHILDHOOD-ONSET; DYT29; DYTOABG; MECR-related neurologic disorder; MEPAN syndrome; mitochondrial enoyl CoA reductase protein-associated neurodegeneration
Parent terms: is a autosomal recessive disease; is a dystonia; is a optic atrophy; is a basal ganglia disease
